Organism: Homo sapiens
Source: Enrichr library Jensen COMPARTMENTS
Set type: proteins located in a subcellular compartment
Resource: http://compartments.jensenlab.org/

Genes (29):
GNA12 GNA13 GNA14 GNA15 GNAI1 GNAI2 GNAI3 GNAO1 GNAS GNAT1 GNAT2 GNAT3 GNAZ GNB1 GNG10 GNG11 GNG12 GNG13 GNG2 GNG3 GNG4 GNG7 GNG8 GNGT1 GNGT2
RGS11 RGS6 RGS7 RGS9

Gene set: Heterotrimeric G-protein complex
